M cells, Small intestine
Homo sapiens, singleCellBase

Papers: Human Intestinal Organoids Maintain Self-Renewal Capacity and Cellular Diversity in Niche-Inspired Culture Condition
Tissue: Small intestine

Markers, PMID 30526881 (2):
GP2 SPIB
